Organism: Mus musculus
Source: miEAA, GO Annotations indirect mature

microRNAs (97):
mmu-miR-185-5p, mmu-miR-149-5p, mmu-miR-467g, mmu-miR-466f-3p, mmu-miR-466k, mmu-miR-335-3p, mmu-miR-666-3p, mmu-miR-3091-3p, mmu-miR-150-5p, mmu-miR-696, mmu-miR-466i-3p, mmu-miR-466e-3p, mmu-miR-1960, mmu-miR-204-5p, mmu-miR-466i-5p, mmu-miR-669f-3p, mmu-miR-324-3p, mmu-miR-721, mmu-miR-466d-5p, mmu-miR-291b-3p, mmu-miR-452-3p, mmu-miR-105, mmu-miR-760-5p, mmu-miR-201-5p, mmu-miR-466a-3p,
mmu-miR-466f, mmu-miR-19a-3p, mmu-miR-9-5p, mmu-miR-5125, mmu-miR-466n-3p, mmu-miR-136-5p, mmu-miR-466a-5p, mmu-miR-3086-3p, mmu-miR-467f, mmu-miR-124-3p, mmu-miR-466e-5p, mmu-miR-466d-3p, mmu-miR-7a-2-3p, mmu-miR-3093-5p, mmu-miR-466m-3p, mmu-miR-148b-3p, mmu-miR-466p-3p, mmu-miR-425-5p, mmu-miR-741-3p, mmu-miR-125b-2-3p, mmu-miR-343, mmu-miR-30e-5p, mmu-miR-1187, mmu-miR-488-3p, mmu-miR-3105-5p,
mmu-miR-1b-5p, mmu-miR-691, mmu-miR-130a-3p, mmu-miR-669m-3p, mmu-miR-329-3p, mmu-miR-211-5p, mmu-miR-743b-3p, mmu-miR-5098, mmu-miR-3071-5p, mmu-miR-19b-3p, mmu-miR-340-5p, mmu-miR-876-5p, mmu-miR-297b-3p, mmu-miR-466l-5p, mmu-miR-466p-5p, mmu-miR-344f-5p, mmu-miR-743a-3p, mmu-miR-466b-3p, mmu-miR-7a-1-3p, mmu-miR-375-3p, mmu-miR-3104-3p, mmu-miR-882, mmu-miR-466l-3p, mmu-miR-1903, mmu-miR-152-3p,
mmu-miR-3473c, mmu-miR-297a-5p, mmu-miR-3473a, mmu-miR-2861, mmu-miR-1198-5p, mmu-miR-511-3p, mmu-miR-181a-5p, mmu-miR-466o-3p, mmu-miR-3572-3p, mmu-miR-148a-3p, mmu-miR-362-5p, mmu-miR-223-3p, mmu-miR-130b-3p, mmu-miR-466c-3p, mmu-miR-5127, mmu-miR-590-3p, mmu-miR-692, mmu-miR-301a-3p, mmu-miR-301b-3p, mmu-miR-362-3p, mmu-miR-5101, mmu-miR-203-3p

microRNA set: post-translational protein modification (GO:0043687)
